hereditary spastic paraplegia 90B
Rattus norvegicus, Alliance of Genome Resources disease annotations

A hereditary spastic paraplegia characterized by motor impairment and progressive lower limb spasticity that has material basis in homozygous mutation in the SPTSSA gene on chromosome 14q13.1.

Identifier: DOID:0070460
Synonyms: spastic paraplegia 90B, autosomal recessive; SPG90B
Parent terms: is a autosomal dominant disease; is a autosomal recessive disease; is a hereditary spastic paraplegia
Evidence codes: IEA electronic annotation

Associated genes (1):
- Sptssa (serine palmitoyltransferase, small subunit A): implicated via orthology, IEA based on SPTSSA (Hsa)
